15284076-TableE1
Homo sapiens, Enrichr library GeneSigDB

Study: PMID:15284076
Set type: gene signatures transcribed from tables of published papers
Resource: https://pubmed.ncbi.nlm.nih.gov/22110038/

Genes (140):
AARS1, AC012085.1, AC023165.1, AC116348.1, ACP2, ACVRL1, ACY1, AGTR1, AL132765.1, ALCAM, ALDH4A1, ALDH5A1, ANP32A, AOX1, ARPC1B, ARPC2, ARSD, ATP5F1A, ATP5F1D, ATP5PF, BAD, BECN1, BRPF1, CANX, CDK4,
CLTC, COPS5, COX5A, COX6C, COX8A, COXFA4, DBI, DHODH, DLD, EBNA1BP2, EFNB1, EIF2S2P4, ETFA, EXOSC9, FH, FHL1, FKBP1C, FKBP2, GARS1, GCDH, GOT2, GYPC, GYS1, H2AZ1, HCAR2,
HK1, HLA-DMA, HNRNPH1, IFNGR1, IL2RG, IMPDH2, IP6K1, IQGAP1, IRAK1, ITPK1, KHDRBS1, LAMA2, LBR, LDHB, LGALS2, LGALS9, LRPPRC, MAP3K3, MAP4, MARK3, MDH1, MRPL12, MYO1C, NAB1, NCKAP1L,
NEDD8, NFIB, NUCB1, NUP88, P2RY1, PDAP1, PDHA1, PEPD, PGC, PLCB2, PMP22, POLB, POLD2, PON2, PRDX3, PSMA1, PSMB7, PSMC1, PSMC3, PSMD1, PSMD4, PTDSS1, PTPRJ, PWP1, PWP2,
QSOX1, RAB3GAP1, RAB8A, RABGGTB, RAC1, RB1, REEP5, RO60, RP11-312J18.5, RPS24, SARS1, SDHC, SET, SF3B3, SLC25A6, SLCO2A1, SMARCD2, SNORA27, SNORD58, SNRPB2, SPARC, SPARCL1, SRP9, SSBP1, SSRP1,
STAB1, SUMO1, TCF4, TCOF1, THRA, TIGD1, TM9SF4, TMEM97, TOMM20, TUSC3, UMPS, USP13, VBP1, VDR, ZNF677
